RPS6KA3 (Homo sapiens): relations recorded in MSigDB transcription factor motif sets

RPS6KA3 has its expression controlled by ATF2; CREB1; CRX; E2F1; E4F1; EGR1; EGR4; ELK1; ETS2; GABPA; GABPB2; GATA1; GTF3A; HLF; JUN; MAF; MAX; MTF1; MYC; NFE2L1; NFIL3; PAX4; PITX2; SMAD4; SP1.
RPS6KA3 has its expression controlled by TCF3; YY1; ZEB1.